cellular response to fibroblast growth factor stimulus
Homo sapiens, miEAA, miRPathDB GO Biological process mature

microRNAs (21):
- hsa-miR-1-3p
- hsa-miR-124-3p
- hsa-miR-132-3p
- hsa-miR-133b
- hsa-miR-140-5p
- hsa-miR-143-3p
- hsa-miR-155-5p
- hsa-miR-200a-5p
- hsa-miR-200c-3p
- hsa-miR-206
- hsa-miR-214-3p
- hsa-miR-27a-3p
- hsa-miR-29c-5p
- hsa-miR-30a-3p
- hsa-miR-30a-5p
- hsa-miR-31-3p
- hsa-miR-424-5p
- hsa-miR-451a
- hsa-miR-487b-3p
- hsa-miR-516a-3p
- hsa-miR-647
